Disease: autosomal dominant keratitis
Species: Mus musculus
Database: Alliance of Genome Resources disease annotations
Description: A keratitis characterized by corneal opacification and vascularization and foveal hypoplasia that has material basis in heterozygous mutation in the PAX6 gene on chromosome 11p13.
Identifier: DOID:0111383
Synonyms: dominantly inherited keratitis; hereditary keratitis
Parent terms: is a autosomal dominant disease; is a keratitis
Child terms with annotated genes: autosomal dominant keratitis-ichthyosis-deafness syndrome (1)
Evidence codes: IEA electronic annotation

Associated genes (1):
- Pax6 (paired box 6): implicated via orthology, IEA based on PAX6 (Hsa)

Further genes annotated to more specific terms (1):
Gjb2
